Gene set: DG(20:2n6/0:0/18:3n3)
Species: Homo sapiens
Database: Harmonizome dataset HMDB Metabolites of Enzymes
Link: http://www.hmdb.ca/metabolites/HMDB56315
Set type: metabolite
Association: protein-metabolite associations by manual literature curation
Measurement: association by literature curation

Genes (108):
PRKCB, ROCK1, TRPC3, PCYT1A, PLPP2, PRKCH, PRKCA, ARHGEF2, LPL, PLCB2, PNLIPRP2, PNPLA2, RASGRP2, UNC13A, DGKB, PLEKHM1, PRKCD, KSR1, RAPGEF2, AGK, CDS2, PRKCQ, DGAT2, VAV3, PRKCZ,
DGKE, CDC42BPA, CDS1, PRKCI, SLC27A1, PLCE1, AKAP13, AWAT1, VAV2, RAF1, DGKD, DAGLA, DGKH, GMIP, TRPC7, PLCB4, BRAF, GAL3ST1, PNPLA3, ROCK2, CDC42BPG, RASGRP4, LIPC, PLCB3, PLCG2,
DGKQ, PLCD4, ARAF, PGS1, UNC13B, SGMS1, CIT, UNC13C, RASSF1, PLCG1, MOGAT1, PLPP1, LIPF, PRKCE, PLCH2, KSR2, TNS2, STAC3, DGAT1, PLCD3, PRKD1, PITPNM1, LIPG, PLCZ1, PRKCG,
CEL, DGKG, DGAT2L6, PLCH1, MOGAT3, AWAT2, PLCD1, PNLIP, CDC42BPB, TRPC6, ARHGEF28, PLCB1, PLPP3, PNLIPRP1, DGKA, DGKI, ARHGAP45, PNLIPRP3, PNPLA4, DGKK, CDIPT, SGMS2, PRKD2, RASGRP1, MOGAT2,
CHPT1, LIPE, PRKD3, DAGLB, DEF8, MYO9B, PLEKHM3, ARHGAP29
